# spermatogenic failure 96

Organism: Homo sapiens
Source: Alliance of Genome Resources disease annotations
Evidence codes: IAGP association of genotype and phenotype

A spermatogenic failure characterized by male infertility due to nonobstructive azoospermia with reduced numbers of spermatocytes and no spermatids seen in testicular tissue, resulting from apparent arrest of spermatogenesis at the zygotene stage, that has material basis in homozygous mutation in the SPATA22 gene on chromosome 17p13.

Associated genes (1):
- SPATA22 (spermatogenesis associated 22): implicated, IAGP

Identifier: DOID:0070725
Synonyms: SPGF96
Parent terms: is a autosomal recessive disease; is a spermatogenic failure
